# cellular response to histamine

Organism: Homo sapiens
Source: Gene Ontology annotations
Aspect: biological process
Evidence codes: IDA direct assay; IEA electronic annotation; IMP mutant phenotype; ISS sequence or structural similarity

Any process that results in a change in state or activity of a cell (in terms of movement, secretion, enzyme production, gene expression, etc.) as a result of a histamine stimulus. Histamine, the biogenic amine 2-(1H-imidazol-4-yl)ethanamine, is involved in local immune responses as well as regulating physiological function in the gut and acting as a neurotransmitter.

Genes annotated directly (6):
- DIAPH1 (diaphanous related formin 1): involved in, IMP PMID:15123714
- GABRB1 (gamma-aminobutyric acid type A receptor subunit beta1): involved in, ISS; IEA
- GABRB2 (gamma-aminobutyric acid type A receptor subunit beta2): involved in, ISS
- GABRB3 (gamma-aminobutyric acid type A receptor subunit beta3): involved in, IDA PMID:18281286
- GABRG2 (gamma-aminobutyric acid type A receptor subunit gamma2): involved in, ISS; IEA
- HRH1 (histamine receptor H1): involved in, IDA PMID:33828102; IDA PMID:8280179; ISS

Identifier: GO:0071420
Synonyms: cellular response to histamine stimulus
Parent terms: is a response to histamine; is a cellular response to nitrogen compound
